craniofacial dysmorphism, skeletal anomalies, and mental retardation syndrome
Homo sapiens, Alliance of Genome Resources disease annotations

A syndrome that is characterized by abnormal development of the brain and structures in the face and torso including facial dysmorphism, intellectual deficit costovertebral abnormalities, and delayed development of speech and movement (motor) skills.

Identifier: DOID:0081072
Synonyms: cerebro-facio-thoracic dysplasia; cerebrofaciothoracic dysplasia; CFSMR; craniofacial dysmorphism, skeletal anomalies, and impaired intellectual development syndrome; Pascual-Castroviejo syndrome; TMCO1 defect syndrome
Parent terms: is a intellectual disability; is a syndrome; is a Multiple Abnormalities
Child terms with annotated genes: craniofacial dysmorphism, skeletal anomalies, and impaired intellectual development syndrome 1 (1); craniofacial dysmorphism, skeletal anomalies, and impaired intellectual development syndrome 2 (1)
Evidence codes: IEA electronic annotation

Associated genes (1):
- TMCO1 (transmembrane and coiled-coil domains 1): implicated via orthology, IEA based on Tmco1 (Mmu)

Further genes annotated to more specific terms (1):
RAB5IF
